# decreased mitochondrial phosphatidylethanolamine level

Organism: Schizosaccharomyces pombe
Source: PomBase single-locus phenotype annotations

A cell phenotype observed in the vegetative growth phase of the life cycle in which the amount of phosphatidylethanolamine measured in the mitochondrion differs from normal.

Genes whose perturbation gives this phenotype (1):
- emr1 (ermes regulator Emr1): emr1delta (deletion, microscopy) PMID:33483504

Identifier: FYPO:0007714
Synonyms: decreased mitochondrial PE level; decreased mitochondrial phosphatidylethanolamine level during vegetative growth; decreased phosphatidylethanolamine in mitochondria; decreased phosphatidylethanolamine level in mitochondria; reduced mitochondrial phosphatidylethanolamine level
Parent terms: is a altered level of substance in mitochondrion
